# enlarged superior cervical ganglion

Organism: Mus musculus
Source: Mouse Genome Informatics, Mammalian Phenotype annotations of single-gene genotypes

increased size of the group of neurons that is the largest of the ganglia of the sympathetic trunk; normally lies at the base of the skull and innervates the head and neck

Genes whose perturbation gives this phenotype (2):
- Alk (anaplastic lymphoma kinase): Alk<tm1.1Ics>/? PMID:24811913; Alk<tm2.1Ics>/Alk<+> PMID:24811913; Alk<tm2.1Ics>/Alk<tm2.1Ics> PMID:24811913
- Egln3 (egl-9 family hypoxia-inducible factor 3): Egln3<tm1Pjr>/Egln3<tm1Pjr> PMID:18332118

Identifier: MP:0001013
Synonyms: enlarged ganglion cervicale superius; increased superior cervical ganglion size
Parent terms: is a abnormal superior cervical ganglion morphology
